# IGR39

Organism: Homo sapiens
Source: Harmonizome dataset Achilles Cell Line Gene Essentiality Profiles
Set type: cell line
Association: gene-cell line associations by sensitivity of cell line to gene knockdown
Measurement: relative cell proliferation

Increased fitness (299):
CLCNKB, DMAP1, ZNF160, PAX4, ACP6, SUB1, S1PR3, MBD2, SNW1, ECHS1, SF3A1, CXCR2, PCSK1, GTF2IRD1, FOXP2, ACADL, DNM1P46, POP7, FIP1L1, ROGDI, FOSL2, ZNF702P, DCP1B, ZNF813, PRSS48,
PRPF38B, MCM4, POLR3G, MASTL, MRPL37, PGD, PRPF38A, ZNF48, RNF19B, ZMIZ1, NUMA1, COPZ1, DR1, CD81, HLA-DQB2, TEC, NUB1, CD1C, FLCN, EHBP1, ASL, HMMR, ALG8, MED14, GABRB3,
FXYD7, UBE2F-SCLY, SLC5A3, VCP, CYP17A1, CRCP, TCL1A, MICU1, NEDD4, OSGEP, FDPS, ADORA3, PLPP4, SLC23A1, ISL1, ITGB1, SEPHS1, ARHGEF15, VPS37A, HADHB, LILRA3, TNS1, NAA10, SNRPG, TRIP13,
SYT11, CFLAR, TLE3, PPTC7, SRI, GZMH, SLC16A6, SYT13, ECEL1, MC4R, ADRA2A, RFC4, BMP6, AP2S1, PM20D1, ZNF624, ZNF83, GABRB2, DDAH1, ZNF766, MLLT1, OR56B1, TRPC3, OR2AK2, GRIN3A,
TRPV3, PPP4C, CIITA, PCDH11X, LIMD1, RAB11FIP4, PPP1R8, GFPT2, RAB6B, CDKN1A, RAB31, ZCCHC13, ATP1B1, ZNF345, H2AZ1, RLIM, WNT7B, LOC441528, PCDH11Y, LPP, DDX19B, TRAIP, MT1F, GREB1, MAP3K7,
OR3A1, SRSF1, PCDHB14, CXCL10, RRN3, SLC35E1, SPIB, ZC3HAV1, ANXA4, NLGN1, ZNF619, CST3, HAL, MCM3, FLG2, PKD2L1, PURA, DGKH, AEBP1, MTHFR, H1-9P, RASGRP3, RNF138, RXFP4, DHX16,
TGFBR2, PDCD6IP, ATP6V1D, TTLL1, NR4A3, CCND2, DIAPH2, LSM3, NUP214, SREBF1, DCLRE1B, EZH2, NDUFA10, EIF6, EIF2B2, RBBP4, SLC12A3, TP53RK, FAS, SF3A2, CHRNG, CWF19L1, NSRP1, RB1, USP17L5,
PSMC6, PAQR3, GNPNAT1, DIMT1, RHOA, MBNL1, INTS12, VTA1, APOA5, NLRP3, IRX3, ADAM23, FKBP1A, HS3ST3B1, ATP5PB, MPPED1, CCL25, RDH5, SFPQ, PIK3R5, PAX9, PTPN11, DNAJA3, LARGE2, NCBP2,
PRPF18, PKHD1, MAPK14, BRCA1, EGR2, TM7SF2, PLA2G3, STARD8, ZNF207, PER2, CUL1, CLN8, TGFB1I1, DARS1, SNAPC2, PSMC4, NCAN, PAK2, ACACB, MRPL38, AK8, TCF4, CHRNB1, USP17L4, FADS6,
EIF2B3, GRIA2, MYBL1, KRT1, C1RL, IARS2, STAT3, TOMM40, SPEN, PNPLA8, COX7B2, NDUFS7, IGF1R, GTPBP4, PSMA7, ERBIN, GPR19, ATN1, POP5, SEC13, CAPN11, CSAD, PMF1, ZNF430, CUTC,
MATR3, GALK2, UGCG, MGMT, RBMS1, PNPT1, RHBDD2, OSR1, TFG, PSMA2, PAQR5, PPP1CA, ART5, BCAS2, RAD23A, SF3B4, ZNF490, ARPC4, MKRN3, EFTUD2, PHACTR1, LEPROT, SLC28A1, SMAD5, CCNK,
KLF5, BCAT1, BCR, PCK1, LIMS1, LAMP1, GDPD2, RIN2, RPP38, SIX4, PPIE, RARB, SLCO2A1, SOD1, IKZF4, SFXN1, BLOC1S1-RDH5, IFNA14, RAB23, SUPT6H, MORC1, BCCIP, ZNF250, KIR2DS4

Decreased fitness (241):
ALKBH7, IVNS1ABP, TESMIN, PYCR2, ORM1, GALNT13, SUOX, ZNF493, EMD, MCTP2, NFYB, KYNU, GLYR1, CHID1, LRRFIP2, ADARB2, SSX2, SSX2B, ARHGAP26, EHMT2, OCM, FH, SOS2, BRPF3, UIMC1,
LPAR2, NEK11, CLASRP, PLOD3, AGAP5, DSTYK, SSX8P, SLC37A2, SSX3, VAPA, TRIB3, AOX1, RRAGC, PEG3, CDH13, IDH3G, THRB, DBN1, NOG, CBX7, TRAF4, DUS3L, ELMO2, ALDH8A1, CCKBR,
RC3H2, ZNF138, PRKN, DTNB, ACAT1, ENPP6, SULF1, EPHA5, EDAR, HMGB2, HOXC10, PNPLA6, TUBA1A, ADNP, KCNJ4, TFB1M, SSX6P, ARSJ, RANBP9, ZNF521, HMSD, ESCO1, SGO1, AHR, NFE2L2,
STAT5A, STON1, BNC2, NKX2-2, DDX4, PLAAT1, THNSL1, DPP3, CCL19, HTR1E, NEB, GALNT3, LRP3, H3C8, SOX18, MAP3K4, ATP6V1H, IL17RB, NDST1, ERCC1, SLC22A7, PSEN2, ASPH, IFNGR1, GNAQ,
PCDHA13, COG3, D2HGDH, MOCS3, ZNF423, RNF168, NEK1, TASP1, SSX7, BMPR2, LMNA, PCCA, JMJD1C, ADGRF5, SV2B, ZNF479, S100A4, INPP5A, OR3A3, PRICKLE1, PRCP, PARP6, KIF5B, CYBRD1, LBR,
MRM3, B4GALNT4, NTRK3, PCDHB11, CCR7, H2BC11, IL17RE, HPCA, GPAT4, TMPRSS11D, SLC22A9, CALML5, PRPSAP2, WTAP, CUL3, TMPRSS13, CLEC3B, RNF20, ZNF791, PLA2G7, PAN3, RPL22, BST1, ATP6V0A4, MGP,
OR8S1, SEMA6A, OR12D3, FGFR1, BBS1, FOXL2, TXNDC8, SP8, RHOB, IFT27, ESX1, ARHGAP17, SCN5A, ORM2, TRIM45, ZNF92, EVX1, APPBP2, SORCS2, GABRR3, ERVFRD-1, STYX, SACS, UGT2B15, SRSF4,
MORF4L1, RUNDC3A, SCNN1G, ZNF324, IL20, DPP8, GRK5, CBS, ZBTB33, SRGAP2, AGAP6, NLRP12, RAB40B, MOGAT1, HECTD2, FAM13A, NRTN, PMS2, B4GALT2, H3C7, NECTIN2, H1-8, SHOX, BRCC3, ARID4A,
GLP1R, SAP30L, PIP4K2C, ZBTB16, CX3CR1, RRAGA, MEF2C, NIT1, TRIM24, BCLAF3, SSX1, HASPIN, GBA2, SOX10, PARP1, KIF5A, IQGAP2, POC1A, PIGR, HOXC8, GPR31, PIP5KL1, KIF1B, HS3ST5, PHF6,
SCN1A, FBLN1, FGF8, MDH1, CCNT2, FBXL2, MYH7, ZNF728, SERPINB5, SLC9A2, NPC1, TMED6, ZNF676, CLASP2, COX7A1, ZNF273
